# regulation of exocytosis

Organism: Aspergillus nidulans FGSC A4
Source: Gene Ontology annotations
Aspect: biological process
Evidence codes: IBA biological aspect of ancestor; IEA electronic annotation

Any process that modulates the frequency, rate or extent of exocytosis.

Genes annotated directly (2):
- rho3 (Rho family GTPase RHO3): involved in, IEA
- sfh5 (protein sfh5): involved in, IBA

Identifier: GO:0017157
Parent terms: is a regulation of vesicle-mediated transport; is a regulation of secretion by cell
Regulates: regulates exocytosis
Child terms with annotated genes: positive regulation of exocytosis (1)
